Organism: Rattus norvegicus
Source: Gene Ontology annotations
Aspect: cellular component
Evidence codes: ISO sequence orthology

Genes annotated directly (1):
- Gaa (alpha glucosidase): is active in, ISO

GO term: autolysosome lumen
The volume that is enclosed within the autolysosome single-membrane.
Identifier: GO:0120282
Parent terms: is a vacuolar lumen; part of autolysosome
